MAGOHB (Homo sapiens): relations recorded in curated interaction databases

MAGOHB interacts with AATF (BioGRID) [PMID 31363146]; ACE2 (BioGRID) [PMID 36057605]; ADAMTSL4 (IntAct/BioGRID) [PMID 32296183]; ALYREF (BioGRID) [PMID 35831314]; AMOTL2 (IntAct/BioGRID/HPRD) [PMID 16189514, 32296183]; AQR (IntAct) [PMID 28502770]; BCAR1 (BioGRID) [PMID 33001583]; BCAS2 (IntAct) [PMID 28502770]; BEND7 (IntAct/BioGRID) [PMID 32296183]; BIN1 (BioGRID) [PMID 35831314]; BUD31 (IntAct) [PMID 28502770]; C18orf54 (IntAct/BioGRID) [PMID 32296183]; CAB39L (BioGRID) [PMID 33961781]; CALCOCO2 (IntAct/BioGRID) [PMID 25416956, 32296183, 35831314]; CAPZB (BioGRID) [PMID 35271311]; CARD10 (IntAct/BioGRID) [PMID 32296183]; CASC3 (IntAct/BioGRID) [PMID 28502770, 35831314]; CCDC102B (IntAct/BioGRID) [PMID 25416956, 32296183]; CCDC106 (IntAct/BioGRID) [PMID 32296183]; CCDC33 (BioGRID) [PMID 32296183]; CCP110 (IntAct) [PMID 35709258]; CDC40 (IntAct) [PMID 28502770]; CDC5L (IntAct) [PMID 28502770]; CDK2 (BioGRID) [PMID 21319273]; CPSF6 (BioGRID) [PMID 35271311].
MAGOHB interacts with CRNKL1 (IntAct) [PMID 28502770]; CTNNB1 (BioGRID) [PMID 27684187]; CWC15 (IntAct) [PMID 28502770]; CWC22 (IntAct) [PMID 28502770]; DDX21 (BioGRID) [PMID 35271311]; DDX39B (BioGRID) [PMID 22939629]; DDX6 (BioGRID) [PMID 35271311]; DHX8 (IntAct) [PMID 28502770]; DVL2 (IntAct/BioGRID) [PMID 21516116]; DVL3 (IntAct/BioGRID) [PMID 32296183]; DYRK2 (BioGRID) [PMID 36736316]; E2F1 (IntAct) [PMID 34591642]; EED (BioGRID) [PMID 24457600]; EFHC2 (IntAct/BioGRID) [PMID 32296183]; EFTUD2 (IntAct/BioGRID) [PMID 28502770, 28515276]; EIF4A3 (IntAct/BioGRID) [PMID 23084401, 28502770, 35831314]; ESR2 (BioGRID) [PMID 29509190]; EZH2 (BioGRID) [PMID 27634302]; FANCD2 (BioGRID) [PMID 31180492]; FHL5 (IntAct/BioGRID) [PMID 32296183]; FXR1 (IntAct/BioGRID) [PMID 32296183]; G3BP1 (BioGRID) [PMID 26777405]; GATA4 (BioGRID) [PMID 35182466]; GFM1 (IntAct/BioGRID) [PMID 26496610]; GNPDA2 (IntAct/BioGRID) [PMID 32296183].
MAGOHB interacts with GOLGA2 (IntAct/BioGRID) [PMID 25416956, 32296183]; GPANK1 (IntAct/BioGRID) [PMID 32296183]; H3C1 (IntAct/BioGRID) [PMID 29568061]; H3C10 (IntAct/BioGRID) [PMID 29568061]; H3C11 (IntAct/BioGRID) [PMID 29568061]; H3C12 (IntAct/BioGRID) [PMID 29568061]; H3C2 (IntAct/BioGRID) [PMID 29568061]; H3C3 (IntAct/BioGRID) [PMID 29568061]; H3C4 (IntAct/BioGRID) [PMID 29568061]; H3C6 (IntAct/BioGRID) [PMID 29568061]; H3C7 (IntAct/BioGRID) [PMID 29568061]; H3C8 (IntAct/BioGRID) [PMID 29568061]; H4C1 (BioGRID) [PMID 30804502]; H4C11 (BioGRID) [PMID 30804502]; H4C12 (BioGRID) [PMID 30804502]; H4C13 (BioGRID) [PMID 30804502]; H4C14 (BioGRID) [PMID 30804502]; H4C15 (BioGRID) [PMID 30804502]; H4C16 (BioGRID) [PMID 30804502]; H4C2 (BioGRID) [PMID 30804502]; H4C3 (BioGRID) [PMID 30804502]; H4C4 (BioGRID) [PMID 30804502]; H4C5 (BioGRID) [PMID 30804502]; H4C6 (BioGRID) [PMID 30804502]; H4C8 (BioGRID) [PMID 30804502].
MAGOHB interacts with H4C9 (BioGRID) [PMID 30804502]; HDLBP (BioGRID) [PMID 36244648]; HERC2 (BioGRID) [PMID 29511261]; HID1 (BioGRID) [PMID 35831314]; HMG20A (IntAct/BioGRID/HPRD) [PMID 16189514, 32296183]; HSF2BP (IntAct/BioGRID) [PMID 32296183]; IHO1 (IntAct/BioGRID) [PMID 32296183]; IKZF1 (IntAct/BioGRID) [PMID 32296183]; IKZF3 (IntAct/BioGRID) [PMID 21516116, 25416956, 32296183]; INCA1 (IntAct/BioGRID) [PMID 32296183]; KIF14 (BioGRID) [PMID 31586073]; KIF23 (BioGRID) [PMID 31586073]; KRT40 (IntAct/BioGRID) [PMID 25416956]; KRT75 (IntAct/BioGRID) [PMID 32296183]; KRTAP1-1 (IntAct/BioGRID) [PMID 32296183]; KRTAP13-2 (IntAct/BioGRID) [PMID 32296183]; LOXL2 (BioGRID) [PMID 31409639]; MAGOH (IntAct/BioGRID) [PMID 23084401, 26496610]; MAP4K1 (BioGRID) [PMID 32640226]; MCM2 (BioGRID) [PMID 25963833]; MID2 (IntAct/BioGRID) [PMID 25416956]; MPP1 (IntAct/BioGRID) [PMID 26496610]; NCBP3 (IntAct) [PMID 26382858]; NDUFB7 (IntAct/BioGRID) [PMID 32296183]; NHLRC2 (BioGRID) [PMID 31594818].
MAGOHB interacts with NR2C2 (BioGRID) [PMID 30463901]; NUPR1 (BioGRID) [PMID 32780723]; PARD6B (IntAct/BioGRID) [PMID 32296183]; PAX7 (IntAct/BioGRID) [PMID 32296183]; PBX4 (IntAct/BioGRID) [PMID 32296183]; PKP2 (IntAct/BioGRID) [PMID 32296183]; PLRG1 (IntAct) [PMID 28502770]; PPIL1 (IntAct) [PMID 28502770]; PRC1 (BioGRID) [PMID 31586073]; PRKN (BioGRID) [PMID 35256949]; PRKRIP1 (IntAct) [PMID 28502770]; PRP4K (BioGRID) [PMID 35271311]; PRPF19 (IntAct) [PMID 28502770]; PRPF8 (IntAct) [PMID 28502770]; PRPH (IntAct/BioGRID) [PMID 32296183]; PRPSAP1 (IntAct/BioGRID) [PMID 32296183]; PTPN21 (IntAct/BioGRID) [PMID 32296183]; PYHIN1 (BioGRID) [PMID 28077445]; PYM1 (IntAct/BioGRID) [PMID 26496610, 35831314]; RAD18 (BioGRID) [PMID 31076518]; RAF1 (BioGRID) [PMID 36244648]; RBAK (IntAct/BioGRID) [PMID 32296183]; RBM22 (IntAct) [PMID 28502770]; RBM39 (BioGRID) [PMID 28302793]; RBM8A (IntAct/BioGRID/HPRD) [PMID 16189514, 16501559, 22939629, 25416956, 26344197, 26496610 and 5 more].
MAGOHB interacts with RBMX (IntAct/BioGRID) [PMID 25416956]; RECQL4 (BioGRID) [PMID 29229926]; REL (IntAct/BioGRID) [PMID 25416956, 32296183]; RNF31 (BioGRID) [PMID 33961781]; RNF40 (BioGRID) [PMID 35271311]; RPN2 (BioGRID) [PMID 36168628]; RUNDC3A (IntAct/BioGRID) [PMID 25416956]; SAP18 (BioGRID) [PMID 35831314]; SEC24C (BioGRID) [PMID 35831314]; SLU7 (IntAct) [PMID 28502770]; SMG6 (BioGRID) [PMID 35831314]; SNRNP200 (IntAct) [PMID 28502770]; SNRNP40 (IntAct) [PMID 28502770]; SNRNP70 (BioGRID) [PMID 29802200]; SNRPA (BioGRID) [PMID 35271311]; SNRPA1 (IntAct) [PMID 28502770]; SNRPB (IntAct) [PMID 28502770]; SNRPB2 (IntAct) [PMID 28502770]; SNRPD1 (IntAct) [PMID 28502770]; SNRPD2 (IntAct) [PMID 28502770]; SNRPD3 (IntAct) [PMID 28502770]; SNRPE (IntAct) [PMID 28502770]; SNRPF (IntAct) [PMID 28502770]; SNRPG (IntAct) [PMID 28502770]; SNW1 (IntAct/BioGRID) [PMID 28502770, 32296183].
MAGOHB interacts with SPATA6 (IntAct/BioGRID) [PMID 32296183]; SPDYE4 (IntAct/BioGRID) [PMID 32296183]; SRRM2 (IntAct) [PMID 28502770]; SRSF1 (BioGRID) [PMID 35831314]; SRSF3 (BioGRID) [PMID 33961781]; SSRP1 (BioGRID) [PMID 35271311]; STX11 (IntAct/BioGRID) [PMID 32296183]; SUPT5H (BioGRID) [PMID 35271311]; SYF2 (IntAct) [PMID 28502770]; TADA2A (IntAct/BioGRID) [PMID 32296183]; TCF4 (IntAct/BioGRID) [PMID 25416956]; TERF2 (IntAct/BioGRID) [PMID 21044950]; TERF2IP (IntAct/BioGRID) [PMID 21044950]; THAP7 (IntAct/BioGRID) [PMID 32296183]; THOC5 (IntAct/BioGRID) [PMID 26496610]; THRAP3 (BioGRID) [PMID 35831314]; TLE5 (IntAct/BioGRID) [PMID 25416956, 32296183]; TOP1 (BioGRID) [PMID 35271311]; TRA2A (IntAct/BioGRID) [PMID 32296183]; TRA2B (IntAct/BioGRID) [PMID 32296183]; TRIM27 (IntAct/BioGRID) [PMID 32296183]; TRIM31 (BioGRID) [PMID 34650049]; TRIM42 (IntAct/BioGRID) [PMID 25416956]; TRIM67 (BioGRID) [PMID 36215168]; TXNL1 (BioGRID) [PMID 35831314].
MAGOHB interacts with UBR5 (BioGRID) [PMID 31365120]; UFL1 (BioGRID) [PMID 32807901]; UPF1 (BioGRID) [PMID 35831314]; UPF2 (BioGRID) [PMID 35831314]; UPF3B (BioGRID) [PMID 35831314]; XAB2 (IntAct) [PMID 28502770]; YWHAG (IntAct/BioGRID/HPRD) [PMID 15324660]; ZBTB10 (IntAct/BioGRID) [PMID 32296183]; ZBTB2 (BioGRID) [PMID 33301849]; ZBTB42 (IntAct/BioGRID) [PMID 32296183]; ZC3H18 (IntAct/BioGRID) [PMID 29298432]; ZFP14 (IntAct/BioGRID) [PMID 32296183]; ZFYVE1 (IntAct/BioGRID) [PMID 32296183]; ZMYND11 (BioGRID) [PMID 25263594]; ZNF19 (IntAct/BioGRID) [PMID 32296183]; ZNF250 (IntAct/BioGRID) [PMID 25416956]; ZNF398 (IntAct/BioGRID) [PMID 25416956, 32296183]; ZNF426 (IntAct/BioGRID) [PMID 32296183]; ZNF438 (IntAct/BioGRID) [PMID 32296183]; ZNF446 (IntAct/BioGRID) [PMID 32296183]; ZNF449 (IntAct/BioGRID) [PMID 32296183]; ZNF547 (IntAct/BioGRID) [PMID 32296183]; ZNF566 (IntAct/BioGRID) [PMID 32296183]; ZNF57 (IntAct/BioGRID) [PMID 32296183]; ZNF620 (IntAct/BioGRID) [PMID 32296183].
MAGOHB interacts with ZNF774 (IntAct/BioGRID) [PMID 32296183]; ZNF835 (IntAct/BioGRID) [PMID 32296183]; ZRANB1 (BioGRID) [PMID 35944360].
MAGOHB is in a complex with CASC3 (IntAct) [PMID 11532962, 14681455, 16923391, 18164611, 19478851, 21289489]; EIF4A3 (IntAct) [PMID 11532962, 14681455, 16923391, 18164611, 19478851, 21289489]; RBM8A (IntAct) [PMID 11532962, 12781131, 14681455, 16923391, 18164611, 19478851 and 2 more].